Cell type: Platelet, Peripheral blood
Species: Homo sapiens
Database: CellMarker 2.0
Cell Ontology: CL:0000233
Papers: Bone marrow stromal cells transduced with a thrombopoietin, interleukin-6, and interleukin-11 syncretic gene induce cord mononuclear cells to generate platelets in vitro. Transfusion 2014 (PMID 25251668) | Ensemble dimensionality reduction and feature gene extraction for single-cell RNA-seq data. Nature communications 2020 (PMID 33203837) | Single Cell Transcriptomics Implicate Novel Monocyte and T Cell Immune Dysregulation in Sarcoidosis. Frontiers in immunology 2020 (PMID 33363531) | Mesenchymal stem cell treatment improves outcome of COVID-19 patients via multiple immunomodulatory mechanisms. Cell research 2021 (PMID 34702946) | Binding of phosphatidylserine-positive microparticles by PBMCs classifies disease severity in COVID-19 patients. Journal of extracellular vesicles 2021 (PMID 34854246) | Increased Expression of Tim-3 Is Associated With Depletion of NKT Cells In SARS-CoV-15 Infection. Frontiers in immunology 2022 (PMID 35250975) | Single-Cell Transcriptomics Reveals Peripheral Immune Responses in Anti-Synthetase Syndrome-Associated Interstitial Lung Disease. Frontiers in immunology 2022 (PMID 35250976)
Tissue: Peripheral blood
Condition: normal

Marker genes (8):
- PPBP (pro-platelet basic protein): experiment (PMID 33203837, 33363531, 35250975, 35250976)
- ITGA2B (integrin subunit alpha 2b): reported as CD41; experiment (PMID 25251668, 34854246)
- GP9 (glycoprotein IX platelet): experiment (PMID 35250976)
- SELP (selectin P): reported as CD62P; experiment (PMID 34854246)
- CD274 (CD274 molecule): experiment (PMID 34854246)
- PRB2 (proline rich protein BstNI subfamily 2): experiment (PMID 34854246)
- CD63 (CD63 molecule): experiment (PMID 34854246)
- GATA2 (GATA binding protein 2): experiment (PMID 34702946)
